# Decreased Circulating HDL Cholesterol Level MP:0000186

Organism: Mus musculus
Source: Enrichr library MGI Mammalian Phenotype Level 4 2024
Set type: genes associated with a phenotype
Resource: http://www.informatics.jax.org/

Genes (196):
Abca1 Abca7 Abca8b Abcb4 Abcc6 Abhd14a Acads Acsl5 Actb Adipor2 Akap9 Aldh2 Aldoc Angptl3 Angptl4 Anp32b Apoa1 Apoa2 Apoa4 Apob Apobec1 Apoc2 Apoc4 Apoe Apom
Atad3a Atg4b Atp8b1 Baat Baz1b Bcorl1 Becn1 Bhlhe40 Bhmt Bmal1 C1qtnf1 C1qtnf2 C2cd4b Camsap3 Cbx6 Cdk12 Cenph Cenpo Clcn1 Clps Col18a1 Cracdl CRYZL2P-SEC16B Csmd3 Csnk2a2
CTAGE1 Ctsa Ahrr Cyp27a1 Dbn1 Dbnl Dcun1d3 Dnmt3a Dusp16 Dusp7 Dym Eif4e3 Elk4 Elmod1 Emcn Enc1 Etv6 Fa2h Fam117b Fam161a Far2 Fbf1 Fgl1 Fmo5 Foxa1
Galnt2 Gc Ghr Gpam Gpihbp1 GULOP Hif1an Hpn Hr Il2ra Ilrun Irs1 Kat2b Kcne3 Kit Krt7 Krtap17-1 Lactb Larp1 Lcat Ldha Ldlr LINC01157 Lipa Llgl2
Lmod3 Lpl Lrig3 Ltbp1 Lyn Marchf9 Mbtps1 Mgrn1 Micos13 Mir122 MORC2 Myzap Nab2 Ncoa3 Ndst3 Ngdn Nipa1 Nr0b2 Nrxn1 Nsf Nsun2 Nucks1 Optn P2ry13 Pah
Palm Pcdhb6 Pcsk5 Pcsk9 Pemt Pepd Pex2 Pex3 Pigh Pkn2 Pla2g12b Plekhf2 Pltp Plvap Pnpla2 Pon3 Ppard Prkab1 Prkd3 Ptcd3 Pycr2 Rab36 Rab3gap2 Rab5a Rad1
Rapgef3 Rbpj Rnf10 Rnf180 Sag Rora Rpia Rundc1 Samd1 Samd4 Sar1b Sec24a Setd1a Sidt2 Sik3 Slc16a2 Gda Slc29a3 Slc38a2 Smc5 Smc6 Snx5 Sorbs2 Sox17 Sox21
Sptbn1 Susd6 Tex261 Tial1 Tm6sf2 Tmprss15 Tnfsf4 Tnip1 Tnks Trim8 Trmt10a Ttc28 Tuft1 Vil1 Wdtc1 Wrap53 Ywhab Zfand6 Zfp787 ZNF565 Zzef1
